# BAZ2B

Organism: Homo sapiens
Source: miEAA, NPInter mature

microRNAs (175):
hsa-miR-101-3p, hsa-miR-103a-2-5p, hsa-miR-107, hsa-miR-1184, hsa-miR-1208, hsa-miR-1250-5p, hsa-miR-1252-5p, hsa-miR-1253, hsa-miR-125b-2-3p, hsa-miR-1262, hsa-miR-1264, hsa-miR-1277-3p, hsa-miR-1278, hsa-miR-128-3p, hsa-miR-1281, hsa-miR-1283, hsa-miR-1284, hsa-miR-129-2-3p, hsa-miR-1297, hsa-miR-1301-3p, hsa-miR-132-3p, hsa-miR-1323, hsa-miR-134-5p, hsa-miR-135a-5p, hsa-miR-135b-3p,
hsa-miR-139-3p, hsa-miR-140-3p, hsa-miR-142-3p, hsa-miR-144-3p, hsa-miR-150-3p, hsa-miR-155-3p, hsa-miR-16-1-3p, hsa-miR-181a-3p, hsa-miR-181b-3p, hsa-miR-181b-5p, hsa-miR-181d-5p, hsa-miR-186-3p, hsa-miR-192-3p, hsa-miR-194-3p, hsa-miR-196a-3p, hsa-miR-1972, hsa-miR-199a-3p, hsa-miR-199b-3p, hsa-miR-19a-3p, hsa-miR-19b-1-5p, hsa-miR-19b-2-5p, hsa-miR-202-3p, hsa-miR-203a-3p, hsa-miR-2052, hsa-miR-21-3p,
hsa-miR-2115-3p, hsa-miR-212-3p, hsa-miR-215-5p, hsa-miR-216a-3p, hsa-miR-218-1-3p, hsa-miR-223-3p, hsa-miR-25-3p, hsa-miR-26a-2-3p, hsa-miR-26b-3p, hsa-miR-28-3p, hsa-miR-296-3p, hsa-miR-300, hsa-miR-302b-3p, hsa-miR-302d-3p, hsa-miR-302f, hsa-miR-30a-3p, hsa-miR-30b-3p, hsa-miR-30c-1-3p, hsa-miR-30d-3p, hsa-miR-30e-3p, hsa-miR-3118, hsa-miR-3119, hsa-miR-3120-3p, hsa-miR-3128, hsa-miR-3140-3p,
hsa-miR-3145-3p, hsa-miR-3149, hsa-miR-3160-3p, hsa-miR-3163, hsa-miR-32-3p, hsa-miR-331-3p, hsa-miR-335-3p, hsa-miR-339-3p, hsa-miR-340-3p, hsa-miR-361-3p, hsa-miR-363-3p, hsa-miR-367-3p, hsa-miR-3681-3p, hsa-miR-369-3p, hsa-miR-376a-5p, hsa-miR-376c-3p, hsa-miR-377-3p, hsa-miR-379-3p, hsa-miR-381-3p, hsa-miR-384, hsa-miR-409-3p, hsa-miR-410-3p, hsa-miR-411-3p, hsa-miR-424-3p, hsa-miR-4257,
hsa-miR-4262, hsa-miR-4276, hsa-miR-4280, hsa-miR-4282, hsa-miR-4302, hsa-miR-4307, hsa-miR-4325, hsa-miR-4328, hsa-miR-4465, hsa-miR-452-3p, hsa-miR-466, hsa-miR-488-3p, hsa-miR-493-5p, hsa-miR-494-3p, hsa-miR-498-5p, hsa-miR-499a-3p, hsa-miR-507, hsa-miR-510-5p, hsa-miR-513b-5p, hsa-miR-516a-3p, hsa-miR-516b-3p, hsa-miR-518d-3p, hsa-miR-518e-3p, hsa-miR-518f-3p, hsa-miR-519a-3p,
hsa-miR-519b-3p, hsa-miR-519c-3p, hsa-miR-520c-3p, hsa-miR-520d-3p, hsa-miR-520d-5p, hsa-miR-520f-3p, hsa-miR-522-3p, hsa-miR-523-3p, hsa-miR-524-3p, hsa-miR-526a-5p, hsa-miR-545-3p, hsa-miR-548a-3p, hsa-miR-548b-3p, hsa-miR-548c-3p, hsa-miR-548e-3p, hsa-miR-548f-3p, hsa-miR-548k, hsa-miR-548m, hsa-miR-548n, hsa-miR-548o-3p, hsa-miR-548q, hsa-miR-548u, hsa-miR-548v, hsa-miR-548x-3p, hsa-miR-551b-3p,
hsa-miR-557, hsa-miR-561-3p, hsa-miR-570-3p, hsa-miR-577, hsa-miR-582-3p, hsa-miR-590-3p, hsa-miR-595, hsa-miR-606, hsa-miR-609, hsa-miR-618, hsa-miR-636, hsa-miR-641, hsa-miR-643, hsa-miR-655-3p, hsa-miR-656-3p, hsa-miR-670-3p, hsa-miR-670-5p, hsa-miR-708-3p, hsa-miR-876-3p, hsa-miR-889-3p, hsa-miR-890, hsa-miR-9-3p, hsa-miR-92a-1-5p, hsa-miR-92b-3p, hsa-miR-936
